Organism: Homo sapiens
Source: DSigDB
Evidence: text mining of abstracts

Genes named with it (14):
- CNR2 (cannabinoid receptor 2): PMID 18801827, 20468046, 20878584, 20079638, 22435752, 22280339
- CYP2C8 (cytochrome P450 family 2 subfamily C member 8): PMID 21867498, 20117100, 20117100, 20117100, 20117100, 24160757
- MTR (5-methyltetrahydrofolate-homocysteine methyltransferase): PMID 20076809, 19832688, 22629287, 23856559, 22836016, 23011861
- CNR1 (cannabinoid receptor 1): PMID 22894054, 18801827, 20468046, 23830148, 22311661, 23863631
- OPN1LW (opsin 1, long wave sensitive): PMID 19637112, 19896326, 19627647, 23146820, 24160757
- CYREN (cell cycle regulator of NHEJ): PMID 21574207, 21489346, 22066583, 24741043, 19627647, 24663230
- ISCU (iron-sulfur cluster assembly enzyme): PMID 22311661, 20491633, 20047159, 20370710, 20653038, 20653671
- GPR55 (G protein-coupled receptor 55): PMID 20166927, 20117132, 24130809, 24244730, 24244730
- FAAH (fatty acid amide hydrolase): PMID 20665820, 20336631, 22214210, 20047159, 20370710, 21524266
- WASF2 (WASP family member 2): PMID 19406854, 22526684, 22157176, 19766676, 20001426, 21454026
- INS (insulin): PMID 24611892, 22133305, 23231526, 22163304, 23845579
- STATH (statherin): PMID 22266064, 22402195, 21626086, 21871851, 21466982, 20462712
- NRG1 (neuregulin 1): PMID 20561508, 20561508, 20571781, 20571781, 20701826, 20701826
- BDNF-AS (BDNF antisense RNA): PMID 22836016, 22245319, 23337827, 24374257, 22821081, 22163304

Compound: Dronabinol
